# UDP-N-acetylglucosamine metabolic process (GO:0006047)

Organism: Caenorhabditis elegans
Source: WormEnrichr library GO Biological Process AutoRIF
Set type: genes linked to the term through PubMed papers that mention both

Genes (21):
gld-1, gfat-1, gly-12, egg-1, gly-13, nstp-5, nstp-4, rib-2, gly-14, egg-2, snap-29, cbd-1, spe-11, lec-4, mbk-2, sqv-7, egg-3, gly-2, srf-3, chs-1, ogt-1
